GO term: hydrogen peroxide biosynthetic process
Species: Aspergillus nidulans FGSC A4
Database: Gene Ontology annotations
Description: The chemical reactions and pathways resulting in the formation of hydrogen peroxide (H2O2), a potentially harmful byproduct of aerobic cellular respiration which can cause damage to DNA.
Identifier: GO:0050665
Synonyms: H2O2 biosynthetic process; hydrogen peroxide anabolism; hydrogen peroxide biosynthesis; hydrogen peroxide formation; hydrogen peroxide generation; hydrogen peroxide synthesis
Parent terms: is a hydrogen peroxide metabolic process; is a reactive oxygen species biosynthetic process
Aspect: biological process
Evidence codes: IBA biological aspect of ancestor

Genes annotated directly: involved in, IBA (10):
ANIA_02590, ANIA_03901, ANIA_04421, ANIA_04424, ANIA_05146, ANIA_07055, ANIA_07984, ANIA_08587, ANIA_08744, ANIA_09014
